Organism: Homo sapiens
Source: TransmiR v3, ChIP-seq

Level 1: binding at a predicted promoter (6):
- hsa-mir-12136
- hsa-mir-4727
- hsa-mir-4793
- hsa-mir-6741
- hsa-mir-6851
- hsa-mir-7-3

Level 2: binding at a promoter supported by high-throughput data (2):
- hsa-mir-103a-2
- hsa-mir-6785

Transcription factor: ZNF101 (zinc finger protein 101)
